# regulation of cholesterol homeostasis

Organism: Homo sapiens
Source: Harmonizome dataset GO Biological Process Annotations
Set type: biological process
Association: gene-biological process associations from curated gene annotations
Measurement: association by literature curation

Any process that modulates the frequency, rate or extent of cholesterol homeostasis. (Gene Ontology, GO_2000188)

Genes (10):
- FGFR4 (fibroblast growth factor receptor 4)
- NR1H2 (nuclear receptor subfamily 1 group H member 2)
- SREBF2 (sterol regulatory element binding transcription factor 2)
- NPC1 (NPC intracellular cholesterol transporter 1)
- LDLR (low density lipoprotein receptor)
- SEC24A (SEC24 homolog A, COPII component)
- NR1D1 (nuclear receptor subfamily 1 group D member 1)
- HNF4A (hepatocyte nuclear factor 4 alpha)
- NR1H3 (nuclear receptor subfamily 1 group H member 3)
- RORA (RAR related orphan receptor A)

Link: http://amigo.geneontology.org/amigo/term/GO:2000188
